Organism: Homo sapiens
Source: Rat Genome Database disease ontology annotations
Evidence codes: EXP inferred from experiment; IAGP association of genotype and phenotype; ISO sequence orthology

Genes annotated directly (2):
- ZIC3 (Zic family zinc finger 3): ISO PMID:22234993
- GLI3 (GLI family zinc finger 3): EXP from CTD; IAGP from ClinVar; IAGP from OMIM; 3 more

Disease: preaxial polydactyly type IV
A polydactyly that has material basis in heterozygous mutation in the GLI3 gene on chromosome 7p14.
Identifier: DOID:0060985
Synonyms: CP1; crossed polydactyly type 1; crossed polydactyly type I; POLYSYNDACTYLY 4; PPD4; preaxial polydactyly 4
Parent terms: is a autosomal dominant disease; is a Preaxial Polydactyly
